Hyperlipidemias
Homo sapiens, miEAA, MNDR precursor

microRNAs (12):
- hsa-mir-1184-1
- hsa-mir-124-2
- hsa-mir-124-3
- hsa-mir-151a
- hsa-mir-1972-1
- hsa-mir-203a
- hsa-mir-371a
- hsa-mir-451a
- hsa-mir-486-1
- hsa-mir-509-1
- hsa-mir-663a
- hsa-mir-664a
